Organism: Danio rerio
Source: Gene Ontology annotations
Aspect: molecular function
Evidence codes: ISS sequence or structural similarity

Genes annotated directly (1):
- nme3 (NME/NM23 nucleoside diphosphate kinase 3): enables, ISS

GO term: mitochondrion-mitochondrion outer membrane tether activity
The binding activity of a molecule that brings together two mitochondrion membranes via membrane lipid binding or by interacting with a mitochondrial outer membrane protein, to establish or maintain the localization of the mitochondrion.
Identifier: GO:0160204
Parent terms: is a membrane-membrane adaptor activity
